# serotonin metabolic process

Organism: Sus scrofa
Source: Gene Ontology annotations
Aspect: biological process
Evidence codes: IBA biological aspect of ancestor; IEA electronic annotation

The chemical reactions and pathways involving serotonin (5-hydroxytryptamine), a monoamine neurotransmitter occurring in the peripheral and central nervous systems, also having hormonal properties.

Genes annotated directly (4):
- HTR1A (5-hydroxytryptamine receptor 1A): involved in, IEA
- MAOA (monoamine oxidase A): involved in, IBA
- MAOB (monoamine oxidase B): involved in, IBA
- RNF180 (ring finger protein 180): involved in, IBA

Further genes annotated to more specific terms (3):
- TPH2 (tryptophan hydroxylase 2)
- DDC (dopa decarboxylase)
- TPH1 (tryptophan hydroxylase 1)

Identifier: GO:0042428
Synonyms: serotonin metabolism
Parent terms: is a phenol-containing compound metabolic process; is a indole-containing compound metabolic process
Child terms with annotated genes: serotonin biosynthetic process (3)
